Organism: Homo sapiens
Source: Enrichr library DisGeNET
Set type: genes associated with a disease
Resource: https://www.disgenet.org

Genes (13):
- AMPD2 (adenosine monophosphate deaminase 2)
- AP4E1 (adaptor related protein complex 4 subunit epsilon 1)
- AP4S1 (adaptor related protein complex 4 subunit sigma 1)
- CHAMP1 (chromosome alignment maintaining phosphoprotein 1)
- KDM5C (lysine demethylase 5C)
- MECP2 (methyl-CpG binding protein 2)
- POGZ (pogo transposable element derived with ZNF domain)
- PPP2R1A (protein phosphatase 2 scaffold subunit Aalpha)
- PPP2R5D (protein phosphatase 2 regulatory subunit B'delta)
- STRADA (STE20 related adaptor alpha)
- TBCD (tubulin folding cofactor D)
- VPS13B (vacuolar protein sorting 13 homolog B)
- XYLT2 (xylosyltransferase 2)

Set: Atony of facial musculature
